BIOCARTA_ION_PATHWAY
Rattus norvegicus, MSigDB C2, Enrichment Map gene sets

Note: members projected from human orthologs

Genes (5):
P2ry2, Plcg1, Prkca, Prkcb, Ptk2b
